Organism: Homo sapiens
Source: DisGeNET, all sources
Class: Disease or Syndrome

Score 0.3 or more (1):
- CA2 (carbonic anhydrase 2)

Score 0.1 to 0.3 (1):
CA3-AS1

Score below 0.1, mostly text-mined (4):
ADCY10 MAGEC3 HCAR2 NR1I4

Disease: OSTEOPETROSIS, AUTOSOMAL RECESSIVE 3
UMLS: C0345407
